Organism: Homo sapiens
Source: Gene Ontology annotations
Aspect: molecular function
Evidence codes: IBA biological aspect of ancestor; IDA direct assay; IEA electronic annotation; TAS traceable author statement

Genes annotated directly (4):
- GPR50: enables, IEA
- MTNR1A: enables, IDA (part of adenylate cyclase-inhibiting G protein-coupled receptor signaling pathway) PMID:10531408; IEA
- MTNR1B: enables, TAS PMID:7568007; IEA
- RORB: enables, IBA

GO term: melatonin receptor activity
Combining with melatonin, N-acetyl-5-methoxytryptamine, to initiate a change in cell activity. Melatonin is a neuroendocrine substance that stimulates the aggregation of melanosomes in melanophores, thus lightening the skin.
Identifier: GO:0008502
Parent terms: is a G protein-coupled receptor activity
